Vagina Carcinoma
Homo sapiens, DisGeNET, all sources

UMLS: C0262659
Class: Neoplastic Process

Score below 0.1, mostly text-mined (11):
- TP53 (tumor protein p53)
- ANXA2 (annexin A2)
- CDKN2A (cyclin dependent kinase inhibitor 2A)
- HLA-G (major histocompatibility complex, class I, G)
- RNH1 (ribonuclease/angiogenin inhibitor 1)
- PRDX2 (peroxiredoxin 2)
- TPM1 (tropomyosin 1)
- VDR (vitamin D receptor)
- EIF4A3 (eukaryotic translation initiation factor 4A3)
- KLK5 (kallikrein related peptidase 5)
- H3P10 (H3 histone pseudogene 10)
